PMC2564980__F5
Homo sapiens, Harmonizome dataset PFOCR Pathway Figure Associations 2024

Genes with differential expression in the carcinoma and papillary adenocarcinoma tumors were assembled into distinct metabolic pathways (Pathway Figure Optical Character Recognition, )

Study: PMC2564980
Link: https://pfocr.wikipathways.org/figures/PMC2564980__F5.html
Set type: pathway
Association: protein-pathway associations extracted from figures in published literature
Measurement: association by literature curation

Genes (24):
- FZD8 (frizzled class receptor 8)
- SRC (SRC proto-oncogene, non-receptor tyrosine kinase)
- SMAD1 (SMAD family member 1)
- ATR (ATR checkpoint kinase)
- FST (follistatin)
- FZD9 (frizzled class receptor 9)
- CDC42 (cell division cycle 42)
- GBP2 (guanylate binding protein 2)
- SMAD4 (SMAD family member 4)
- INHBA (inhibin subunit beta A)
- EGFR (epidermal growth factor receptor)
- LAMA2 (laminin subunit alpha 2)
- GSK3B (glycogen synthase kinase 3 beta)
- TCF4 (transcription factor 4)
- CCND2 (cyclin D2)
- LAMC1 (laminin subunit gamma 1)
- RHO (rhodopsin)
- CTNNB1 (catenin beta 1)
- PSEN1 (presenilin 1)
- SMAD3 (SMAD family member 3)
- NCSTN (nicastrin)
- AKT3 (AKT serine/threonine kinase 3)
- THBS1 (thrombospondin 1)
- APC (APC regulator of Wnt signaling pathway)
